# PMC4644679 F1

Organism: Homo sapiens
Source: Enrichr library PFOCR Pathways 2023
Set type: genes read from a pathway figure of a published paper
Resource: https://pfocr.wikipathways.org/

Genes (17):
AREG, AXIN2, BIRC5, C3, CCN2, CDH1, ID2, MYC, NF2, SMAD1, SMAD2, SMAD3, SMAD4, SMAD7, SOX2, TAFAZZIN, VGLL4

Study: PMC4644679
